Organism: Homo sapiens
Source: Harmonizome dataset Reactome Pathways 2024
Set type: pathway
Association: protein-pathway associations from curated pathways
Measurement: association by literature curation

Genes (19):
AHCYL1, CALM1, HRAS, ITPR1, ITPR2, ITPR3, KDR, KRAS, NRAS, PDPK1, PLCG1, PRKCA, PRKCB, PRKCD, PRKCZ, RASA1, SPHK1, SRC, VEGFA

Set: VEGFR2 mediated cell proliferation
Link: https://reactome.org/PathwayBrowser/#/R-HSA-5218921
